response to carbon dioxide
Candida albicans SC5314, Gene Ontology annotations

Any process that results in a change in state or activity of a cell or an organism (in terms of movement, secretion, enzyme production, gene expression, etc.) as a result of a carbon dioxide (CO2) stimulus.

Identifier: GO:0010037
Parent terms: is a response to oxygen-containing compound
Child terms with annotated genes: cellular response to carbon dioxide (9)
Aspect: biological process
Evidence codes: IMP mutant phenotype

Genes annotated directly (1):
- FLO8 (Flo8p): acts upstream of or within, IMP PMID:36896644

Further genes annotated to more specific terms (9):
CYR1, FGR3, GRR1, NCE103, PDE2, PTC2, RCA1, SSN3, UME6
